# ZFP1 (ZFP1 zinc finger protein)

Organism: Homo sapiens
Source: ChEA3 tissue library, retina
Content: genes co-expressed with the factor in samples of this tissue

Co-expressed genes (300):
ZNF24, RHOT1, FAN1, PIAS1, NUDT21, PRPSAP2, TARS3, FEM1B, IREB2, POLI, LRRC37B, PAFAH1B1, ZNF260, VEZF1, ZSCAN29, EIF4A2, ZNF491, PARP16, CTDSPL2, ZNF627, CCP110, COIL, MMD, H3-3B, ANP32A,
ZNF737, CH17-258A22.4, ZNF781, ZNF253, ZNF461, RBBP6, ZFP90, ZNF770, AZIN1, ZKSCAN2, SCARB2, ZNF180, MINDY2, ZNF594, ZNF763, HMGN1, RP11-835E18.4, ZFP30, MIS12, ZNF404, HSDL1, ZNF821, TCEAL7, YTHDC1, FAM219B,
USPL1, GABPB1, GOLGA6L9, CDKN2AIP, TRAPPC13P1, CEP95, ZSCAN26, PRKAR2B, ZNF211, NLK, SCML2P2, ZNF776, ZNF227, MIB1, ZNF197, GDPD1, CETN3, NR1D2, RP11-266L9.6, SH2D7, TTC3, MBTD1, TXNDC16, TCF12, BMI1,
ZSCAN2, RNMT, GSE1, RP11-437B10.1, ZNF136, SKA2, EML1, MYEF2, ZNF606, ZNF146, MATR3, OGA, MIER3, RAD21, TMEM170A, CHD2, ANKRD46, LAMTOR3, SPAG9, PJA2, CGGBP1, SRPK2, SEMA6D, VN1R108P, TCAF1,
UBXN7, KMT5B, UBXN4, ZNF134, MAP4K3, LYSMD4, RELCH, KDM3A, ZIK1, DDX5, WSB1, ZNF420, ZNF112, ZNF550, EPX, KDM5B, DCTN4, SIRT1, GPRASP3, CASD1, DACH1, RRN3, SMARCA5, ZNF30, SERINC1,
C9orf72, SS18L1, SPIN3, ZBTB18, NRIP1, GPM6A, GPBP1, ELP2, RAMAC, RRN3P1, ZBTB26, MATCAP2, BIVM-ERCC5, IKZF5, PAK5, TAF7, TADA1, LZTFL1, ODAD4, RAB28P5, ZHX1, CCNG2, AKAP7, RNF38, TP53BP1,
OFD1, CCNT2, MOSMO, PDIK1L, ZNF607, HSF2, SMIM13, CHRNB4, ZNF23, CBX1, CDK5R1, UBE2Q2P2, SPG11, HNRNPK, RSBN1, JMY, ZNF397, CELF6, CNTNAP4, GTF2IP4, PAXBP1, MSI2, ZMYM5, RABEP1, PPP4R3A,
ZNF841, MAGOH2P, AMZ2P1, HNRNPC, KIDINS220, ZNF181, LCA5, PCMTD2, BCLAF1, RBM39, LRRC49, AQR, DLG3, RPRD1A, ZNF25, UBE3A, ZBTB6, GATM, PIK3R1, ZNF417, RAB39B, CECR2, EPB41L5, BTAF1, DCTN5,
ZFP37, YPEL1, ZNF304, ZNF271P, PRKRA, TRIM9, EPM2AIP1, SF3B1, ZNF302, ARMCX1, MED4, SMAD4, NKAPD1, ZNF10, ZDHHC17, CILK1, NREP, AGO4, PPM1D, WDR48, ZNF22, ANKRD49, GABPA, CNOT7, ATXN7L3B,
NOL4, PSIP1, ARK2C, ZNF160, ZNF532, SLC25A36, CTCF, PPP1R21, DMXL2, CAPN7, CCDC181, SLTM, AASDHPPT, MORC3, MACO1, AC000041.8, AC006449.1, AC006449.2, RBL2, ZNF512, SMARCE1, C2CD5, PRPF39, SRSF5, VN1R107P,
CXXC4, ULK2, ZNF502, ZNF671, ZNF84, ZNF443, RBM6, ZNF711, RAB28, CDH20, H3-3A, MAP2K4, RNF138, PPM1A, RP11-382A20.3, THOC1, DYNC1I2, FBXO11, KIAA0408, MAPK8, CEP15, ZNF222, CEP290, INSM1, ZNF286A,
AFTPH, TTLL7, RALGPS2, CASC3, C21orf91, RP4-669P10.19, TLK2, EXOC5, LUC7L3, ZIC3, MTNAP1, ING3, COQ7, CLK1, ZNF326, CCDC82, ZIC5, SCRN3, RSPH14, ZNF329, ZMYND11, COG3, GTF2I, BAG5, RBMX
